Gene-disease associations from all sources, text mining included, DisGeNET
Organism: Homo sapiens

Arthritis of knee: CRP, SMAD2, MIR15A
Arthritis of wrist: CRP, CXCL13, IL24
Arthritis, Sacroiliac: HLA-B, EHMT1, CYP2D6
Arthritis, Viral: IFNG, TNF, CCR2
Arthritis/arthrosis: TTN
Arthrogryposis multiplex congenita, distal, X-linked: UBA1, ZC4H2
Arthrogryposis, distal, type 2E: FBN2, TNNI2, ECEL1
Arthrogryposis-like hand anomaly: NALCN
Arthrogryposis-like hand anomaly and sensorineural deafness: FBN2, TNNI2, ECEL1
Arthropathy, Erosive: IL4R, IL12B
Arthrosclerosis: APOE, CBS, CCL2, NR1H4
Articulation Disorders: TBX1
Articulation Disorders, Developmental: SOX3
Aryl Hydrocarbon Hydroxylase Inducibility: CYP1A1
Arylsulfatase A Deficiency: ARSA, NPC1
Arylsulfatase B measurement: ARSB
As If Personality: SLC6A4
Asbestos pleurisy: MDK, MSLN, MIR34B
Asbestos-Related Lung Carcinoma: TP53
Asbestos-Related Malignant Mesothelioma: MCAM, NAT2
Ascariasis: GOT2, IFNG, STAT6
Ascending aortic rupture: FOXE3
Ascites infection: CRP, MTUS2, MTUS1
Aseptic Necrosis of Bone: MMP2
Aseptic Necrosis of Femur Head: COL2A1, POMC, TRPV4
Aseptic peritonitis: IL17A, NM, TNF, MERTK
Asiderotic anemia: MAPK8, MAPK11, GOLPH3, SLCO6A1, GSTK1
Asparagine measurement: ATP5MPL, ASPG
Aspartate Aminotransferase Increased: ASL, PEX16, COG8, NSMCE2
Aspartylglucosamidase (AGA) deficiency: AGA
Aspergilloma: CAT, POMC, IL4I1
Asphyxia: IFT80, HIF1A, SOX4
Asphyxiating Thoracic Dystrophy 2: IFT80
Asphyxiating thoracic dysplasia [Jeune]: IFT140, SMARCAD1, WDR35, IFT80, DYNC2H1
Astasia: NGLY1
Asteroid hyalosis: ARL3, COL2A1
Asthenozoospermia finding: WDR66
Asthma, Nasal Polyps, And Aspirin Intolerance: PTGER2, TBX21, HLA-C, HLA-DRB1, SERPINA1
Asthma, doctor diagnosed: GPX1, MTHFR, TLR2, TLR4
Asthmatic bronchitis: EGFR, COPD
